# TG(16:0/20:3(5Z,8Z,11Z)/20:4(8Z,11Z,14Z,17Z))

Organism: Homo sapiens
Source: Harmonizome dataset HMDB Metabolites of Enzymes
Set type: metabolite
Association: protein-metabolite associations by manual literature curation
Measurement: association by literature curation

Genes (34):
SLC27A1, CETP, DGAT1, DGAT2, CPT1B, CES1, PNPLA3, APOA1, APOE, P4HB, MOGAT2, MOGAT3, PNPLA4, MOGAT1, CEL, PNLIPRP2, APOA5, PNLIPRP1, APOC3, LIPG, PNLIP, LIPA, LIPC, LIPE, APOA4,
LPL, APOB, CPT1A, MGLL, MTTP, LIPF, PLB1, CPT2, CD36

Link: http://www.hmdb.ca/metabolites/HMDB44188
